Organism: Danio rerio
Source: Gene Ontology annotations
Aspect: molecular function
Evidence codes: IBA biological aspect of ancestor; IEA electronic annotation; ISS sequence or structural similarity

Genes annotated directly (1):
- haao: enables, IEA; ISS; IBA

GO term: 3-hydroxyanthranilate 3,4-dioxygenase activity
Catalysis of the reaction: 3-hydroxyanthranilate + O2 = cis,cis-2-amino-3-(3-oxoprop-1-enyl)but-2-enedioate + H+.
Identifier: GO:0000334
Parent terms: is a oxidoreductase activity, acting on single donors with incorporation of molecular oxygen, incorporation of two atoms of oxygen
